AMPylase activity
Aspergillus nidulans FGSC A4, Gene Ontology annotations

Catalysis of the reaction: ATP + protein = diphosphate + adenylyl-protein; mediates the addition of an adenylyl (adenosine 5'-monophosphate; AMP group) to L-serine, L-threonine, and L-tyrosine residues in target proteins.

Identifier: GO:0070733
Synonyms: adenosine monophosphate-protein transferase activity
Parent terms: is a adenylyltransferase activity
Aspect: molecular function
Evidence codes: IBA biological aspect of ancestor

Genes annotated directly (1):
- ANIA_05110 (YdiU domain protein): enables, IBA
